prominosome
Homo sapiens, Harmonizome dataset COMPARTMENTS Curated Protein Localization Evidence Scores

An extracellular membrane-bounded vesicle that contains prominin proteins (in mouse Prom1/CD33 or Prom2) and are found in body fluids including ventricular fluid, saliva, urine and seminal fluid. In the ventricular fluid of the developing mouse brain two major classes of these particles have been observed (P2 particles of 500-1000 nm and P4 particles of 50-80 nm) which likely originate from microvilli, primary cilia and/or the midbody of neuroepithelial cells. The physiological role is not known. (Gene Ontology, GO_0071914)

Set type: cellular component
Association: protein-cellular component associations by integrating evidence from manual literature curation
Measurement: association by literature curation

Genes (1):
- PROM2 (prominin 2)
